GO term: protein unfolding
Species: Schizosaccharomyces pombe
Database: Gene Ontology annotations
Description: The process of assisting in the disassembly of non-covalent linkages in a protein or protein aggregate, often where the proteins are in a non-functional or denatured state.
Identifier: GO:0043335
Parent terms: is a cellular process
Aspect: biological process
Evidence codes: IBA biological aspect of ancestor; IDA direct assay; IEA electronic annotation

Genes annotated directly (4):
- hsp104 (heat shock protein Hsp104): involved in, IDA PMID:24035542; IBA; IEA
- hsp78 (protein Hsp78): involved in, IBA; IEA
- pex1 (AAA family ATPase Pex1): involved in, IBA
- pex6 (peroxin-6): involved in, IBA
